Composite Lymphoma
Homo sapiens, DisGeNET, all sources

UMLS: C0545080
Class: Neoplastic Process

Score below 0.1, mostly text-mined (15):
- BCL2 (BCL2 apoptosis regulator)
- BCL6 (BCL6 transcription repressor)
- IGH (immunoglobulin heavy locus)
- LAIR1 (leukocyte associated immunoglobulin like receptor 1)
- MDM2 (MDM2 proto-oncogene)
- MYC (MYC proto-oncogene, bHLH transcription factor)
- REL (REL proto-oncogene, NF-kB subunit)
- FOXP1 (forkhead box P1)
- IGHV3OR16-7 (immunoglobulin heavy variable 3/OR16-7 (pseudogene))
- IGHV3-69-1 (immunoglobulin heavy variable 3-69-1 (pseudogene))
- BMS1P20 (BMS1 pseudogene 20)
- LOC390714
- LOC102723407 (immunoglobulin heavy variable 4-38-2-like)
- LOC102724971 (putative V-set and immunoglobulin domain-containing-like protein IGHV4OR15-8)
- LOC105379528
